microRNA set: CTD-2201E18.3
Species: Homo sapiens
Database: miEAA, NPInter mature

microRNAs (27):
- hsa-miR-3681-3p
- hsa-miR-182-3p
- hsa-miR-223-3p
- hsa-miR-377-3p
- hsa-miR-33b-3p
- hsa-miR-25-3p
- hsa-miR-147b-3p
- hsa-miR-193b-3p
- hsa-miR-670-5p
- hsa-miR-92b-3p
- hsa-miR-3167
- hsa-miR-92a-1-5p
- hsa-miR-363-5p
- hsa-miR-31-5p
- hsa-miR-103a-2-5p
- hsa-miR-1271-3p
- hsa-miR-876-5p
- hsa-miR-367-3p
- hsa-miR-33a-3p
- hsa-miR-744-3p
- hsa-miR-342-3p
- hsa-miR-96-5p
- hsa-miR-106a-3p
- hsa-miR-129-5p
- hsa-miR-455-3p
- hsa-miR-532-3p
- hsa-miR-384
